Organism: Danio rerio
Source: FishEnrichr library Phenotype GeneRIF Predicted zscore
Set type: genes predicted for the term from their co-expression with genes already linked to it

Genes (100):
vangl2 olig4 qkia hspb1 ruvbl2 psenen fgf3 zbtb16a gli2a pes1 foxc1a her12 hdac1 apela plod1a nkx2.7 rax amotl2a ripply1 nrarpa cdh2 fbn3 sulf1 flt4 hoxb1a
metap2b her8a jam3b ssrp1a selenoh fbl hes6 serpinh1b cdkn1ca hoxc9a alcamb celf1 nog1 foxi1 efnb2b yap1 gata2a ptch2 sec31a cyp2aa9 myf5 gli1 wls fgf8a arf1
cemip2 cdx4 smo lfng nop10 lamb1a snai1b cyp26c1 wnt5b cldn5a zeb1b dpy30 igf2bp1 crabp2b gli2b hes3 her1 ccndx dbx1b fzd7a wnt3a meox1 fgf4 her2 neurog1
greb1 msgn1 frem1b cxcl12b tmem88a foxa2 lama1 bms1 dld sae1 dla hoxd4a ryk ephb4b dlc cers2b nkx6-2 meis3 epha4a ewsr1a ajuba lft1 pard6gb gpc4 gar1

Gene set: somite specification
